# increased somatotroph cell size

Organism: Mus musculus
Source: Mouse Genome Informatics, Mammalian Phenotype annotations of single-gene genotypes

excessive growth or enlargement of an acidophilic cell of the anterior pituitary that produces growth hormone, somatotropin

Genes whose perturbation gives this phenotype (1):
- Dmd (dystrophin, muscular dystrophy): Dmd<mdx>/Dmd<mdx> PMID:8064326

Identifier: MP:0008416
Synonyms: somatotroph cell hypertrophy; somatotroph hypertrophy
Parent terms: is a neuron hypertrophy; is a abnormal somatotroph morphology
